Kinase: GRK5 (G protein-coupled receptor kinase 5)
Species: Homo sapiens
Database: KEA3, prePPI library
Content: binding partners predicted by PrePPI

Interacting proteins (1185):
MAP4K2, MYLK4, WDSUB1, ADCY10, MAP2K7, MAP3K15, ANKRD34C, ADORA2B, CRHR2, GTF2H2, CCNT1, CDK3, JAK2, PLA2G6, STK3, GNA14, ARPC1B, NIM1K, NCBP1, DCAF12L1, HTR5A, RGS1, HIPK2, SEC31B, GNB4,
GLG1, MSN, CFAP43, NCK2, INSR, YES1, RAMP3, ARRB1, PTPN11, SGK1, EDC3, STK32A, WDR97, KIT, WDR44, HDAC6, MMS19, SRC, WDR11, ESPNL, EPHA2, CSNK2A2, RBPMS, CSK, PRKACA,
SNRK, CUL4B, STK17A, PDE8A, ANKK1, CCNP, AP3M1, AGTR1, SLK, PSMD11, WDR37, LRP1, FBXW4, USP36, FBXW8, CCKAR, DNAJC13, CLIP3, CSNK1G3, EDNRA, PKMYT1, APP, DOCK2, WDR18, HDAC1,
CKAP5, RGS9, MAP4K5, LMCD1, PIM1, BCLAF1, FGR, FYN, PPP2CA, ANKRD36, WDR83, TNNI3K, MAS1, USP9X, CLK4, RGS19, LYST, SMU1, PTH1R, ACVR2B, PAFAH1B1, TNKS, AXL, FPR1, HTR1D,
STK39, TNKS2, TAC3, TACR2, OS9, NPY1R, RB1, DYRK3, BRAF, STK16, STK31, CDC34, PPARGC1A, AFF4, IBTK, DHX37, LIMK2, MAP3K20, WDFY4, GNAT1, STYK1, COQ8A, GNAT2, CDK18, PLK1,
GSK3B, PLEK, BUB1, ASB12, CD28, KALRN, MC3R, CDK5, SMAD3, DDB1, STRADB, YWHAH, WEE1, MRTO4, TOR1A, EPHA6, WDR47, GARRE1, TSSK3, TTBK2, EIF3A, YWHAB, GABPB2, JAK1, EIF2AK3,
CDKN1A, TUFM, PRKCH, CCNA2, PPP2R2A, RIOK1, TECPR2, KCNK3, PPP1R12C, PDE4A, ANKRD13C, TEK, BAZ1A, ADCY2, RAMP1, HADHB, LHX3, CCNF, STK38, CSNK1G1, RGSL1, CDK4, TACR3, IRS1, CNPPD1,
RGS2, NEK2, CDK5R2, NMUR1, SKIC8, PRKAA1, AMHR2, PLD2, TBC1D31, GINS4, WDR59, PRKX, WDR70, GNA11, NPR2, PSMC6, FER, DYRK4, FEM1B, GPR26, PDPK2P, PRKAA2, RIC8B, SSTR5, WNK3,
HRH3, SOCS1, MAPK15, STXBP5, FLT4, NID2, DRD4, ESPN, EDC4, GSK3A, DCAF10, STK26, TYK2, FANK1, UBR2, RPL4, NEK8, DOCK1, FRYL, ROR1, SNCA, BMS1, MAT2A, STK11, CDK1,
ANKRD65, ANKRD50, PARD3B, ADORA2A, P2RY4, EGFR, PRKD2, PAK2, HIRA, IKBKE, CELF6, WDR43, RGS13, GIPR, EPHB2, NEK11, RPL3, RGS10, CHUK, PPP6R3, KSR1, CDC20B, CALML3, GNAQ, PIP,
ANKRD26, TREML1, AKAP10, ASB18, DDB2, KSR2, CAMK2G, RBX1, DBNL, EPHB3, MADD, FBXW2, MAP4K3, FLI1, SNCG, ULK2, GRK2, CCNE1, PSKH1, BUB1B, GNA15, SCYL2, DRD5, KATNB1, NRK,
DHX15, KDR, CALCRL, SSTR3, CDK17, ASB16, SRSF1, LRRK1, PAK1, RGS18, NAF1, NOTCH2, MAP3K21, GRK3, STRADA, PKN2, MYLK, LMTK3, FEM1C, HCRTR2, ANKRD6, DCLK1, ADRB1, TNK2, DENND5A,
SKP1, LMTK2, AVPR2, MERTK, STK24, NAT10, DCLK3, TACR1, DRD1, NEK4, SOCS3, COPA, RAB33A, NTRK1, KIDINS220, RGS16, MAPK11, ARF1, JAK3, ROCK2, COPS2, GNAT3, AK7, EFTUD2, WNK1,
LMTK1, PKHD1L1, RBM45, SGK2, NUCLEOLIN, NOTCH4, CCL2, TRPC4, GNAZ, ASB15, RET, PRKAR2B, EPHA3, PRKACB, SBF2, ASB3, CDK14, PSMC1, OTUD4, ANKRD52, AXIN1, PLK2, WNK4, WDR4, GAB2,
PDGFRA, ESYT2, POC1A, HCLS1, ASB13, MAPKAPK3, ASPG, TEC, STK25, ADM, RND3, GNAS, WIPI2, DCAF4, ADGRG2, CDKN2A, PRKAR1B, CAMK1G, PLK4, MARK1, TBCK, SNRNP40, DAPK1, MATK, ADCY4,
ANKZF1, CDK2, HTR1F, TSSK6, RCAN1, ANKRD36B, CDK9, STK35, CACNA2D2, SEC13, FBXW11, DYRK2, WDR5, EDNRB, VIPR1, TLK1, PDGFRB, UBTF, MAPK12, RGS8, SBK1, HDAC4, SIN3A, CSNK1D, UTS2R,
CCNB1, MAST2, CAMTA1, LATS2, PLK3, GRWD1, ANKS1B, HDAC2, PPP1R27, TSSK4, FMNL2, GOT1L1, DDR2, CAMKK1, GIT2, DOCK4, EPHA4, IGF1R, FGFR2, JUP, NSMAF, SNCB, EML5, DNAI3, PTK2B,
OPRM1, DYNC1I1, ERN2, STAT3, GLP2R, PHKG1, DENND1B, MUSK, MYCN, CAMK1D, CAMK2B, CD8A, ANKRD10, LCK, CLK2, RAP1GAP, SRPK1, PIM3, EIF2S3, NWD1, NFIB, GALR2, ABI2, TSHR, AP3M2,
CDK10, SNX14, PTGDR2, OPRD1, ATM, ARHGEF28, USP33, TAC1, ANKRD42, FLNA, SIK3, TGFBR1, GUCY2D, ABCF1, MC4R, CDK5R1, PAK3, WDR82, ZMYND8, CHEK2, EPHA8, PNPLA6, VRK1, DGKD, STK36,
HMGB2, UTP15, RIOK3, LGALS1, VAV2, CDK16, PDE6G, TBL1XR1, RGS5, UBE2O, PEX5L, MAP3K19, PAK6, NEK10, DDX21, TEX14, NRAP, STK17B, BRWD1, TBXA2R, SAP18, PHACTR3, ASAP2, MAP4K1, CDK20,
PPP1R12B, RPGRIP1L, SNX25, PRKCI, CORO7, ACVR1C, NHERF4, PKN3, PNCK, MAPK9, MAPK8, DHX30, WDR12, TMOD2, ANKEF1, DCAF5, PSMC2, HIPK1, PRKY, ACVR1, ANK2, GIN1, CAMTA2, SPTAN1, NDUFS4,
RELA, MYH9, KANK4, CDK12, PRAG1, ACIN1, SCYL1, RIPK3, PAK5, AKT2, APC2, MRPS27, NTRK2, DYRK1A, EMX1, GNB3, ACVRL1, C1QBP, USH1G, GNAI1, PSMD2, ACAP1, USP15, AP3B1, RGS7,
DNAI2, NWD2, GPR78, ARHGEF18, WASF2, KANK3, TAOK3, STK38L, MAP2K2, PPIG, GNAL, CCNYL1, STXBP5L, MGRN1, HTR1A, AKT3, CAMK2D, DRD2, ERBB4, PTEN, GNB1, TOR1AIP1, PPWD1, PRPF4, ANKAR,
APLP1, MLKL, AGAP1, GNAI3, EML4, ARHGEF10L, AVPR1A, MARK4, ASB8, OSBPL1A, RBMS1, MAP3K11, ASB4, HIPK3, ANKDD1A, TNK1, RIPK1, SSTR4, TRIB1, TBL1Y, WDR53, PLK5, ANKRD37, NTRK3, SIK1,
MAPK6, MAP3K4, WDR76, ERBB2, GUCY2C, CDK6, COBL, CALCR, ANKRD13A, TBL1X, CDK13, DDX3X, LARP1, FGFR3, BBS1, LHCGR, ADCK1, HTR7, DRD3, CCND2, NUAK1, TP53, PDE4C, LIMK1, IRAK2,
TIE1, GNAO1, SLA2, ASZ1, PKN1, HIPK4, CAMKK2, GNA13, GEMIN4, CCND3, RPS6KB2, NHLRC4, GEMIN5, TBL2, CHRM5, SNX27, PRKG2, TAF5L, DLST, UCN3, UHMK1, WDR7, AKT1, RCAN3, NUDT4,
ANAPC4, SMARCA1, AURKA, PPFIBP2, ITK, CDK11A, WDFY1, ANKLE2, MELK, RAPGEF2, IKBKB, WDR36, EPHA5, PAK4, ADA, ABI3BP, NRBP1, ILK, TAOK2, NXF1, SCYL3, ANKRA2, AP2A1, CSNK1A1L, RAC2,
RHOF, AGAP5, STK4, CABLES2, MYBBP1A, STK32B, ZFYVE9, MINK1, CLK1, TOR1B, CDKL2, WRAP73, HSPA4, DIPK1A, IRAK1, LYN, DIPK2B, CCNY, SPIN3, NOLC1, PRKCZ, RASGRP4, TEP1, AURKC, PLCE1,
SH3GLB2, ARAF, IFT122, PTGIR, RANBP9, TRIB2, OPRK1, ANKRD23, MKNK1, IRAK3, MAST1, CAV1, OLA1, PTGER4, PPFIBP1, EPHB4, PRKD3, NBEAL2, ADRA2A, AAK1, NEK3, DCLK2, YWHAQ, RIPK2, GUCY2F,
FBXW7, HTR4, ADRB2, COPS4, INSRR, EZR, RPS6KL1, CAMK4, F2R, ELP2, S1PR3, RHOA, SPTBN1, KCTD5, CALR, MAP3K3, RPS6KA2, CSNK1G2, ANKRD16, ANKRD30A, CUL4A, PHIP, ATG16L2, ACVR1B, RGS11,
MAP2K3, WDR38, BLK, MAPK10, RGS6, CTNNB1, ADRB3, TAOK1, EPHA7, EML6, STRAP, CFAP251, PXK, TESK1, GYS1, MAPKAPK2, TESK2, WDR31, HCK, NUDT12, GCGR, OPRL1, PDE7A, LRPPRC, FTSJ3,
MAP3K14, CABP1, MAP2K6, MAP3K12, MAK, GNAI2, ATG16L1, GHRHR, SPIN1, MAP3K2, EPHA1, SRRM1, BTRC, HRH2, SYK, SYMPK, PKDCC, ADCY5, ANKIB1, ANKRD30B, PAX4, WEE2, NPR1, SBK2, MYC,
CPNE7, VEGFC, KANK1, SLC8A1, MTREX, RUVBL1, ULK4, NFKB2, FRK, HTR1B, PHKG2, RXFP2, MKNK2, MAP3K13, BDKRB2, DHX9, EIF2AK1, GNB1L, PRKACG, TANC1, YWHAG, CCND1, NKTR, MAPK1, ACVR2A,
LPAR3, BCR, CORO1C, RCVRN, HTR1E, SPATA31A7, MAP3K7, DOCK5, TGFBR2, DMPK, PIM2, CDKL5, GRM4, RHOC, CHRM4, RPS6KC1, STAT1, ABI3, FZD2, ERN1, HTR6, PTK6, MASTL, XRCC5, REPS1,
PWP2, ANKS4B, LRRK2, ANKRD31, LYZ, CASK, RAMP2, SAMSN1, PRKAB1, ADORA1, PRKCG, ASB9, PLRG1, PRKG1, LYAR, WDR17, NLK, RAF1, PRKCD, ASB6, MAP2K5, FEM1A, ULK3, ITPR3, PTK2,
RPS6KA1, TRIO, ANKRD34A, MAP3K10, KCMF1, CDKL4, SRPK2, TTBK1, BCORL1, MAP3K1, ZAP70, BBS2, HSP90AB1, MTNR1B, PPP1R12A, BCAS3, MOK, PEAK1, ALYREF, PLEKHA1, ABL2, CHRM1, NID1, ABTB2, SRMS,
MAP3K6, APC, NUAK2, RIC1, TCOF1, PHLDB1, CWC22, WDFY2, CACNA2D1, SPEG, YWHAE, NBEA, PSKH2, WDR62, ROR2, HSP90AA1, AURKB, RHOB, TAF5, PPP1R16B, NBAS, PIP4K2A, ANKFY1, MAP3K5, CDK15,
FGFR4, THBS1, HNRNPU, AAAS, NEK5, CCR3, MYLK3, RPS6KB1, FGFR1, LCP1, BMPR1A, PRKCQ, MYO9B, DDR1, NEK7, NR2F1, PARP4, CILK1, TLK2, CHEK1, PRP4K, PIK3R4, ACAP2, CDC42BPB, CAMKV,
P2RY12, S1PR4, CRHR1, MTNR1A, ULK1, HTR2B, RPS6KA6, MOV10, BMX, NEK1, PDE4D, NOTCH1, WNK2, YWHAZ, CSNK2A1, PRKCB, NEK6, TLE3, NTSR2, STKLD1, PNN, ARF4, SRRM2, WDR1, PLEKHA7,
MAPK3, AVPR1B, MAPKAPK5, RGS4, RAPGEF4, PPP1R16A, BRSK1, CLK3, GRK5, ERBB3, ANKRD2, RPH3AL, FSHR, ADCY7, WDR54, CNR1, WDR33, EP300, ADCY9, NFKB1, FAM120A, CAMK2A, CHRM2, PRKD1, PDGFB,
RAB11FIP5, CFL1, EEF2, NOTCH3, DYRK1B, ADCY3, NMUR2, BRSK2, KLK14, GRB2, DAPK2, GLP1R, CNR2, RSKR, THOC3, WDR3, IRS2, MC5R, ROS1, MC2R, TSSK2, IRAK4, TBL3, MAPK4, BMPR1B,
NEDD1, POMK, HORMAD1, RPS6KA4, AGGF1, PDPK1, CDKN2C, TXK, MAP2K1, TRPM3, WDR20, RPS6KA3, CSNK1E, NRBP2, DCAF12L2, MYO3B, MAPK7, GPSM1, CDC42BPG, ANK3, GRK4, MOS, CLIC1, DCAF1, RAP1GAP2,
INVS, PAN2, MAST3, TRIB3, CSNK1A1, STK40, PRKDC, MARK3, PYGO2, USP47, VRK3, CAND2, TIPE1, GIT1, BTK, RBBP4, KPNB1, STK32C, EML2, ABL1, CDC37, LLGL2, PRKCE, RGS3, ADCY1,
ARRB2, ANKRD34B, ALK, CCNG1, ECE1, DAXX, FLT1, MAPK8IP3, MYLK2, MAP4K4, TOR4A, ANKRD24, MYH10, PRKCA, ROCK1, RYK, AP3D1, COPS7A, TRPA1, DMWD, GNB5, PIK3C2B, FES, ANKRD55, MAEA,
CAMK1, TAB1, DIPK1B, SSTR2, ASB11, TSSK1B, MAP3K9, XCR1, UBR1, ASB14, KANK2, TRPM1, ZEB2, PPP1R2, CDKL1, GAK, CDC42BPA, FYB1, WDR86, EIF4A3, DCAF4L2, EEF1A1, CSF1R, ILF3, ADRA1B,
CSNK2A3, NEK9, PINK1, U2SURP, DCAF7, RHO, GPR3, DYNC1I2, MAST4, LATS1, AGTR2, RAC3, NFKBIA, MAPK13, ABI1, SIK2, RSF1, TLE4, GRK1, MAPRE1, DYNLT1, TAC4, EPHB1, BMPR2, GRK7,
CCDC88A, SGK3, MAP4, SLC25A24, OXSR1, CIT, TNIK, ANKDD1B, EDN1, MARK2, GRK6, NPY2R, MYO1C, STK33, TRAF7, PRKAR2A, DLGAP2, GNA12, RGS14, GNB2, MAPK14, EPHB6, MAP3K8, CDK11B, CRK,
ASB10, DAPK3, EPHA10, GALR1, ADCY6, ANK1, MAPKBP1, PWP1, CTDP1, AP2A2
